GO term: replication fork processing
Species: Homo sapiens
Database: Gene Ontology annotations
Description: The process in which a DNA replication fork that has stalled is restored to a functional state and replication is restarted. The stalling may be due to DNA damage, DNA secondary structure, bound proteins, dNTP shortage, or other causes.
Identifier: GO:0031297
Synonyms: collapsed replication fork processing; recovery from replication fork arrest; recovery from replication fork stalling
Parent terms: is a DNA-templated DNA replication maintenance of fidelity
Child terms with annotated genes: replication fork reversal (5); DNA strand resection involved in replication fork processing (8); mitotic recombination-dependent replication fork processing (2)
Aspect: biological process
Evidence codes: IBA biological aspect of ancestor; IDA direct assay; IEA electronic annotation; IMP mutant phenotype; ISS sequence or structural similarity; NAS non-traceable author statement; TAS traceable author statement

Genes annotated directly (46):
- ASF1A (anti-silencing function 1A histone chaperone): involved in, IDA PMID:29478807
- ATR (ATR checkpoint kinase): involved in, ISS
- ATRX (ATRX chromatin remodeler): involved in, ISS; IBA; IEA
- BLM (BLM RecQ like helicase): involved in, IDA PMID:17115688; IEA
- BOD1L1 (biorientation of chromosomes in cell division 1 like 1): involved in, IDA PMID:26166705; IBA
- CDK9 (cyclin dependent kinase 9): involved in, IDA PMID:20930849
- CENPS (centromere protein S): involved in, IMP PMID:20347428; IBA
- CENPX (centromere protein X): involved in, IMP PMID:20347428; IBA
- CUL4A (cullin 4A): involved in, NAS PMID:33503431
- CUL4B (cullin 4B): involved in, NAS PMID:30018425
- DDB1 (damage specific DNA binding protein 1): involved in, NAS PMID:30018425; NAS PMID:33503431
- DDX11 (DEAD/H-box helicase 11): involved in, IMP PMID:26503245
- DONSON (DNA replication fork stabilization factor DONSON): involved in, IMP PMID:28191891
- EME1 (essential meiotic structure-specific endonuclease 1): involved in, IDA PMID:18413719; IBA
- EME2 (essential meiotic structure-specific endonuclease subunit 2): involved in, IDA PMID:17289582; IMP PMID:24813886; IBA; IEA
- ETAA1 (ETAA1 activator of ATR kinase): involved in, IDA PMID:27723717; IDA PMID:27723720; IBA
- EXD2 (exonuclease 3'-5' domain containing 2): involved in, IMP PMID:31255466
- FAM111A (FAM111 trypsin like peptidase A): involved in, IDA PMID:32165630; IBA
- FAM111B (FAM111 trypsin like peptidase B): involved in, IBA
- FANCM (FA complementation group M): involved in, IMP PMID:20347428
- FBH1 (F-box DNA helicase 1): involved in, IDA PMID:25585578; IBA; IEA
- GEN1 (GEN1 structure-specific endonuclease): involved in, IDA PMID:26578604; IBA
- KHDC3L (KH domain containing 3 like, subcortical maternal complex member): involved in, ISS
- MMS22L (MMS22 like, DNA repair protein): involved in, IMP PMID:21055983; IMP PMID:21055984; IMP PMID:21055985; IDA PMID:21113133; 3 more
- MUS81 (MUS81 structure-specific endonuclease subunit): involved in, IDA PMID:17289582; IDA PMID:18413719; IMP PMID:24813886; IEA
- NUCKS1 (nuclear casein kinase and cyclin dependent kinase substrate 1): involved in, IDA PMID:26323318
- OOEP (oocyte expressed protein): involved in, ISS
- PCNA (proliferating cell nuclear antigen): involved in, IEA; ISS (part of mitotic telomere maintenance via semi-conservative replication) PMID:24115439
- PHIP (PHIP subunit of CUL4-Ring ligase complex): involved in, NAS PMID:30018425; NAS PMID:33503431
- POLQ (DNA polymerase theta): involved in, IDA PMID:30655289
- PRIMPOL (primase and DNA directed polymerase): involved in, IMP PMID:24126761; IMP PMID:24240614; IMP PMID:24267451; IDA PMID:28534480; 1 more
- RAD51 (RAD51 recombinase): involved in, IDA (part of double-strand break repair via homologous recombination) PMID:18417535; IMP PMID:22778135; IDA PMID:25585578
- RAD51C (RAD51 paralog C): involved in, IDA PMID:26354865
- RBX1 (ring-box 1): involved in, NAS PMID:30018425; NAS PMID:33503431
- RECQL (RecQ like helicase): involved in, IDA PMID:35025765
- RFWD3 (ring finger and WD repeat domain 3): involved in, IDA PMID:26474068; IBA
- RTEL1 (regulator of telomere elongation helicase 1): involved in, IEA; ISS (part of mitotic telomere maintenance via semi-conservative replication) PMID:24115439
- SETMAR (SET and mariner transposase domain methyltransferase): involved in, IMP PMID:20457750; IMP PMID:22231448; IMP PMID:24573677; IBA
- SMARCAL1 (SNF2 related chromatin remodeling annealing helicase 1): involved in, IMP PMID:19793862; TAS (occurs in chromosome, telomeric region) PMID:27918544; IBA
- TIMELESS (timeless circadian regulator): involved in, IMP PMID:26503245; NAS PMID:36151374
- TIPIN (TIMELESS interacting protein): involved in, NAS PMID:36151374; IEA
- TONSL (tonsoku like, DNA repair protein): involved in, IMP PMID:21055983; IMP PMID:21055984; IMP PMID:21055985; IDA (part of double-strand break repair via homologous recombination) PMID:27338793; 2 more
- TRAIP (TRAF interacting protein): involved in, IDA PMID:26711499; IMP PMID:27462463; IBA
- WRN (WRN RecQ like helicase): involved in, IMP PMID:12882351; IDA PMID:17115688
- XRCC3 (X-ray repair cross complementing 3): involved in, IDA PMID:26354865
- ZRANB3 (zinc finger RANBP2-type containing 3): involved in, IDA PMID:22704558; IDA PMID:22705370; IDA PMID:28621305

Shown not to apply (1):
- EME1 : involved in, IMP PMID:24813886

Complexes and other annotated entities (6):
- CRL4-DCAF14 E3 ubiquitin ligase complex, CUL4A variant: involved in, NAS PMID:33503431
- CRL4-DCAF14 E3 ubiquitin ligase complex, CUL4B variant: involved in, NAS PMID:30018425
- CX3 complex: involved in, IDA PMID:26354865
- MUS81-EME1 structure-specific endonuclease complex: involved in, IDA PMID:18413719
- MUS81-EME2 structure-specific endonuclease complex: involved in, IDA PMID:17289582
- Replication fork protection complex: involved in, NAS PMID:36151374

Further genes annotated to more specific terms (13):
- BARD1 (BRCA1 associated RING domain 1)
- HLTF (helicase like transcription factor)
- RAD50 (RAD50 double strand break repair protein)
- PARP1 (poly(ADP-ribose) polymerase 1)
- EXO1 (exonuclease 1)
- RBBP8 (RB binding protein 8, endonuclease)
- CARM1 (coactivator associated arginine methyltransferase 1)
- SAMHD1 (SAM and HD domain containing deoxynucleoside triphosphate triphosphohydrolase 1)
- DNA2 (DNA replication helicase/nuclease 2)
- MRE11 (MRE11 double strand break repair nuclease)
- BRCA1 (BRCA1 DNA repair associated)
- NBN (nibrin)
- BRCA2 (BRCA2 DNA repair associated)
